Gene set: MP_ABNORMAL_NEURON_PHYSIOLOGY
Species: Mus musculus
Database: MSigDB 2026.2.Mm, Mammalian Phenotype Ontology
Description: any functional anomaly of the cells of the nervous system that receive, conduct, and transmit impulses
Exact source: MP:0004811

Members (597):
Aatk, Abca13, Abhd17a, Adcy3, Adcyap1, Adgrg1, Adgrv1, Agtpbp1, Aifm1, Akt3, Alg10, Als2, Amph, Ap1s2, Apaf1, Apc2, Arfgef1, Arfgef2, Arhgap1, Arhgef2, Arid1b, Arx, Ascl1, Ass1, Astn1,
Atp1a3, Atp2b2, Atp6v0a1, Atp7a, Atxn2l, Auts2, B3gnt2, B4gat1, Bag6, Baiap2l2, Basp1, Bax, Bbc3, Bbs1, Bcl2l1, Bdnf, Bicd2, Bloc1s2, Borcs7, Braf, Bsn, Btg1, Cabp2, Cacna1c, Cacna1d,
Cacna1f, Cacna1g, Cacna2d2, Cadps, Cadps2, Calhm1, Caly, Camk2a, Camsap1, Caprin1, Car8, Casp12, Casp2, Casp3, Casp6, Casp9, Cast, Cc2d1a, Ccdc141, Ccdc7a, Ccdc88a, Cckar, Ccl2, Ccser2, Cd59a,
Cdh2, Cdh23, Cdk5rap2, Cdkn1a, Cdkn1b, Cdkn2c, Cdkn2d, Cdnf, Cdon, Celsr3, Cend1, Cep135, Cep55, Cers1, Chd7, Chd8, Chmp1a, Chrna10, Chrna7, Chrna9, Chrne, Cib2, Cit, Cln6, Clp1,
Clrn1, Clrn2, Clta, Cltb, Cnga2, Cngb1, Cnr1, Cntf, Cntnap2, Copb2, Coq9, Cpeb3, Cplx1, Crmp1, Csnk1e, Ctnnb1, Cux2, Cx3cl1, Cx3cr1, Cyren, Dab1, Dagla, Daglb, Dapk1, Dbnl,
Ddit3, Dffa, Dgcr8, Dlgap2, Dmrta2, Dnajc12, Dnajc6, Dnm1, Dnmt1, Dock3, Dpysl3, Dpysl5, Drd1, Drd2, Dst, Dusp1, Dync1h1, Dync1li1, Ecpas, Eef2k, Efhd1, Efhd2, Efna5, Egln3, Egr2,
Elavl4, Eml1, Epas1, Epm2a, Eps15l1, Erbb3, Espn, F2r, Faf1, Fas, Fasl, Fbn1, Fbxo41, Fbxo45, Ferd3l, Fezf1, Ffar1, Ffar3, Ffar4, Fgf13, Fgf2, Fgf22, Fgf7, Fgf8, Fgfr2,
Filip1, Fkrp, Fktn, Flrt2, Fmc1, Fmo1, Fmr1, Foxc1, Foxg1, Fpr3, Fscn2, Fth1, Fzd4, G3bp1, Gal, Gan, Gap43, Gas7, Gclm, Gdap1, Gdpd2, Gdpd5, Gfra3, Gjb6, Gli3,
Gnb1, Gnpat, Gpr37, Gpr37l1, Gpr88, Gpx1, Gria2, Gria4, Grin1, Grm2, Grm3, Grn, Gsk3b, Gstm1, Gt(ROSA)26Sor, Gtf2ird1, H2-Ab1, H2bc21, Hax1, Hcn2, Hcrtr2, Hecw2, Hif1a, Higd1c, Hipk2,
Hltf, Hnrnpab, Hpca, Hpdl, Hpn, Hprt1, Hrk, Hspa5, Htra2, Htt, Hyou1, Id2, Igf1, Il10, Il34, Il6, Immt, Insm1, Insyn1, Ip6k1, Iqsec2, Itga6, Itsn1, Jun, Kalrn,
Kat6b, Katna1, Katnb1, Kcnj16, Kcnk18, Kcnma1, Kcnq2, Kcnq3, Kcnq4, Kcnt1, Kdm2a, Kdm2b, Kidins220, Kif14, Kif17, Kif1a, Kif1b, Kif20b, Kif26a, Kif2a, Kif4, Klc1, Kras, Ky, Lama2,
Lancl1, Lbr, Lhx5, Lhx6, Lig4, Llgl1, Lmnb1, Lmnb2, Lmtk3, Lmx1a, Lrp8, Ltn1, Lynx1, Maged1, Magoh, Manf, Maob, Map3k12, Mapk10, Mapk8ip1, Mapk8ip3, Mapt, Marveld1, Mast1, Mavs,
Mboat7, Mbp, Mcph1, Mdga1, Mdga2, Mecp2, Med1, Met, Mfn2, Minpp1, Mir124a-1, Mir124a-1hg, Mir206, Mir326, Mir34a, Mir425, Mir592, Mks1, Mmp9, Mocs2, Morc2a, Mrgprx1, Mtnr1a, Mutyh, Myh10,
Myo15a, Myo1c, Myo7a, Myt1l, Naip1, Nap1l1, Napb, Ncald, Ncam2, Ncor2, Nde1, Ndfip1, Ndrg2, Ndufs4, Nefm, Neil3, Neurog2, Ngfr, Nos1, Nos3, Nova1, Nox4, Npas4, Nppc, Nptn,
Nr2e1, Nr4a3, Nrp1, Nrp2, Ntf5, Ntrk1, Ntrk2, Ogg1, Olig2, Olig3, Optn, Or2b4, Orai1, Otof, Otos, Oxr1, Pacc1, Pacsin1, Pafah1b1, Pak2, Pak3, Pak4, Panx1, Park7, Parl,
Parp1, Pax6, Pax8, Pcdh15, Pcdh19, Pdzd7, Perp, Pex11b, Pex5l, Pex7, Phf6, Phox2b, Pianp, Pik3r4, Pink1, Pip5k1c, Pirt, Pitx2, Pitx3, Pjvk, Pla2g4a, Plaa, Plaur, Plcb2, Plg,
Plp1, Plp2, Pls1, Plscr5, Plxna2, Plxnb2, Plxnc1, Polb, Pomc, Pomgnt2, Pomk, Pou1f1, Pou4f2, Ppil1, Ppp1r9a, Ppp1r9b, Ppt2, Prdm12, Prkaa2, Prkab1, Prkn, Prlr, Prnp, Prpf40b, Prss12,
Psap, Psen1, Ptgs2, Ptma, Ptprq, Ptprs, Pura, Pycr2, Rag1, Ranbp1, Rapgef3, Rasd1, Rb1, Rbfox3, Rbl1, Rbl2, Rel, Rela, Reln, Ret, Rgs14, Rhot1, Rnf19a, Robo1, Rora,
Rps6ka5, Rps7, Rs1, S1pr1, Sarm1, Scarb2, Scn11a, Scn8a, Scyl1, Sdccag8, Sdhd, Sema3f, Sema4c, Senp2, Setx, Sf3b4, Shank3, Sim1, Six1, Skor2, Slc17a8, Slc18a1, Slc18a2, Slc1a4, Slc22a3,
Slc24a4, Slc25a12, Slc26a5, Slc45a4, Slc4a10, Slc6a3, Slc6a4, Slc6a5, Slc6a8, Slc8a2, Slc9a9, Slitrk4, Slitrk6, Smarca1, Snap91, Snca, Sncg, Snph, Sod1, Sorcs2, Sox1, Sox11, Sp9, Spast, Spg7,
Spp1, Srr, Stat1, Stim1, Stim2, Stk39, Ston2, Strada, Strc, Stx1a, Stx1b, Sumf1, Sun1, Surf1, Syn1, Syngap1, Synj1, Syt1, Tacr1, Tafa5, Tal1, Tamalin, Taok1, Tbc1d24, Tbr1,
Tdo2, Tdp1, Tecta, Tert, Tgfb3, Thoc2, Thrb, Tlr2, Tlr3, Tlr4, Tmc1, Tmc2, Tmem160, Tmem175, Tmem59, Tmem63b, Tmem87a, Tmem94, Tnfrsf19, Tnfrsf1a, Tnfrsf1b, Top2b, Tor1a, Trim71, Trim9,
Trio, Triobp, Trp53, Trp53bp2, Trp73, Trpa1, Trpc2, Trpc5, Trpm3, Trpm8, Trpv1, Trpv4, Tuba1a, Tubb2b, Tubb4a, Ube2k, Ucp2, Unc13a, Unc5a, Unc5c, Unc5d, Upf3b, Upk1a, Ush1c, Ush1g,
Usp14, Vegfa, Vmn2r26, Vps54, Wasf1, Washc4, Wdfy3, Wdr11, Whrn, Xrcc2, Xrcc4, Xrcc5, Xrcc6, Ywhae, Ywhaz, Zbtb18, Zdhhc13, Zdhhc17, Zdhhc3, Zdhhc5, Zfp423, Zfp503
